Organism: Homo sapiens
Source: Enrichr library Rare Diseases AutoRIF ARCHS4 Predictions
Set type: genes associated with a disease
Resource: https://amp.pharm.mssm.edu/geneshot/

Genes (200):
ABCD1, ABTB2, ACOD1, ACP5, ACSL1, ADGRE2, ADORA2A, AMPD3, ARHGAP31, BCL3, C1QA, C1QC, C3AR1, C5AR1, CAPG, CCL3, CCL3L3, CCR1, CCR5, CCRL2, CD14, CD163, CD274, CD4, CD40,
CD68, CEBPB, CH507-9B2.1, CHMP4B, CLCF1, CMPK2, COXFA4L3, CREG1, CSF1R, CTSA, CTSB, CTSD, CTSL, CTSZ, CXCL16, CXCL2, CXCL3, CXCL8, CYBA, DHX58, DRAM1, DUSP5, EHD1, ELF4, ELL,
EMILIN2, EPOP, FCER1G, FCGRT, FERMT3, FFAR3, FLVCR2, FOLR2, FTH1, FTL, FUCA1, GAA, GADD45B, GM2A, GPR132, GPR84, GRAMD1A, GRINA, GRN, HCK, HELZ2, ICAM1, IER3, IFI30, IFNGR2,
IL10, IL10RA, IL15RA, IL1B, IL1RN, IL27, INSIG1, IRAK2, IRF5, ITGAX, KCNN4, KMO, LACTB, LAMP1, LAPTM5, LGALS9, LGMN, LHFPL2, LILRB1, LILRB2, LILRB3, LILRB4, LILRB5, LITAF, MAN2B1,
MAP2K3, MAP3K8, MAPKAPK2, METRNL, MGAT1, MMP19, MMP9, MOB3C, MSC, MYO9B, NEURL3, NFKB1, NFKB2, NFKBIE, NINJ1, NIPAL4, NPC2, NPL, NR1H3, NUCB1, OASL, OGFR, OSCAR, PFKFB3, PIK3AP1,
PIK3R5, PILRA, PIM3, PLAUR, PLEKHM2, PLEKHO1, PLEKHO2, PML, PPIF, PPP1R18, PRKCD, PSAP, PTGS2, PTPN1, RAB20, RAB7B, RAPGEF1, RASL11A, RELB, RHOG, RNASE1, RNF19B, RP11-12A2.1, SBNO2, SEMA6B,
SERPINB2, SIGLEC1, SIGLEC9, SIRPA, SLAMF1, SLAMF7, SLC15A3, SLC2A6, SLC43A2, SLC43A3, SLC49A3, SOCS1, SOCS3, SOD2, SPHK1, SPI1, SPSB1, SQOR, SRC, STAB1, STAT5A, STK40, STX11, TCIRG1, TICAM1,
TLR2, TMEM127, TMEM51, TNF, TNFAIP2, TNFAIP8, TNFRSF14, TNFRSF1B, TNFSF9, TNIP1, TNIP3, TOM1, TPP1, TPRA1, TRAF1, TRIM25, TRIP10, TYMP, TYROBP, UNC93B1, USP12, VASP, VAV1, VSIG4, ZC3H12A

Gene set: Paraquat lung
